GO0048168 regulation of neuronal synaptic plasticity
Mus musculus, miEAA, miRWalk GO mature

microRNAs (18):
mmu-let-7b-5p, mmu-miR-124-3p, mmu-miR-136-5p, mmu-miR-148a-3p, mmu-miR-148b-3p, mmu-miR-152-3p, mmu-miR-15a-5p, mmu-miR-223-3p, mmu-miR-24-3p, mmu-miR-26a-5p, mmu-miR-297a-5p, mmu-miR-301b-3p, mmu-miR-340-5p, mmu-miR-34b-5p, mmu-miR-541-5p, mmu-miR-758-3p, mmu-miR-7b-5p, mmu-miR-9-5p
